Organism: Homo sapiens
Source: Probes & Drugs

Targets (13):
- ADRA1A (adrenoceptor alpha 1A): agonist; cellular pActivity 4.98
- ADRA1B (adrenoceptor alpha 1B): agonist; drug target
- ADRA1D (adrenoceptor alpha 1D): agonist; drug target
- ADRA2A (adrenoceptor alpha 2A): agonist; drug target
- ADRA2B (adrenoceptor alpha 2B): agonist; drug target
- ADRA2C (adrenoceptor alpha 2C): agonist; drug target
- ADRB1 (adrenoceptor beta 1): agonist; drug target
- ADRB2 (adrenoceptor beta 2): agonist; drug target
- ADRB3 (adrenoceptor beta 3): agonist; drug target
- CHRM1 (cholinergic receptor muscarinic 1): antagonist; biochemical pActivity 7.1
- NR1I2 (nuclear receptor subfamily 1 group I member 2): biochemical pActivity 5.5; cellular pActivity 8.4
- PAH (phenylalanine hydroxylase): inhibitor
- PTGS1 (prostaglandin-endoperoxide synthase 1): biochemical pActivity 4.75

Compound: DROXIDOPA
